microRNA set: Pabpc2
Species: Mus musculus
Database: miEAA, NPInter mature

microRNAs (1):
- mmu-miR-1894-3p
